# polygalacturonase activity

Organism: Aspergillus nidulans FGSC A4
Source: Gene Ontology annotations
Aspect: molecular function
Evidence codes: IBA biological aspect of ancestor; IDA direct assay; IEA electronic annotation; ISS sequence or structural similarity

Catalysis of the random hydrolysis of (1->4)-alpha-D-galactosiduronic linkages in pectate and other galacturonans.

Genes annotated directly (6):
- pgaX-2: enables, IDA PMID:16844780; IBA; IEA
- pgaD: enables, IBA; IEA; ISS
- AN8327: enables, IDA PMID:16844780; IBA; IEA; ISS
- pgaB: enables, IDA PMID:16844780; IBA; IEA
- pgxB (protein pgxB): enables, IBA; IEA; ISS
- pgaX-1: enables, IDA PMID:16844780; IBA; IEA; ISS

Genes annotated directly: enables, IEA (4):
- rhgA
- ANIA_11626 (putative extracellular exo-polygalacturonase)
- exgO (exo-beta-1,3-glucanase Exg0)
- ANIA_07869 (uncharacterized protein)

Genes annotated directly: enables, IBA; IEA (4):
- ANIA_04825 (glycoside hydrolase family 55 protein)
- xghA
- ANIA_10274 (putative exo-polygalacturonase)
- ANIA_04852 (glycoside hydrolase family 55 protein)

Identifier: GO:0004650
Synonyms: endo-D-galacturonase activity; endo-polygalacturonase activity; endogalacturonase activity; endopolygalacturonase activity; poly(1,4-alpha-D-galacturonide) glycanohydrolase activity; poly-alpha-1,4-galacturonide glycanohydrolase activity
Parent terms: is a hydrolase activity, hydrolyzing O-glycosyl compounds
